OTSSP167
Homo sapiens, DSigDB

Evidence: kinase inhibitor profiling, MRC panel

Targets (108):
- DYRK1A (dual specificity tyrosine phosphorylation regulated kinase 1A): 0.0% of control activity at 0.10uM; 1.0% of control activity at 1.00uM
- PDGFRA (platelet derived growth factor receptor alpha): 4.0% of control activity at 0.10uM
- TAOK1 (TAO kinase 1): 3.0% of control activity at 0.10uM; 3.0% of control activity at 1.00uM
- STK3 (serine/threonine kinase 3): 3.0% of control activity at 0.10uM; 7.0% of control activity at 1.00uM
- PRKCG (protein kinase C gamma): 1.0% of control activity at 1.00uM
- STK24 (serine/threonine kinase 24): 5.0% of control activity at 1.00uM
- PHKA2 (phosphorylase kinase regulatory subunit alpha 2): 1.0% of control activity at 0.10uM; 3.0% of control activity at 1.00uM
- ERBB4 (erb-b2 receptor tyrosine kinase 4): 4.0% of control activity at 1.00uM
- CSK (C-terminal Src kinase): 9.0% of control activity at 1.00uM
- BTK (Bruton tyrosine kinase): 7.0% of control activity at 1.00uM
- MAPK15 (mitogen-activated protein kinase 15): 3.0% of control activity at 0.10uM; 1.0% of control activity at 1.00uM
- FGFR1 (fibroblast growth factor receptor 1): 12.0% of control activity at 0.10uM; 4.0% of control activity at 1.00uM
- MINK1 (misshapen like kinase 1): 3.0% of control activity at 0.10uM; 2.0% of control activity at 1.00uM
- SRPK1 (SRSF protein kinase 1): 10.0% of control activity at 1.00uM
- JAK2 (Janus kinase 2): 3.0% of control activity at 0.10uM; 3.0% of control activity at 1.00uM
- PIM3 (Pim-3 proto-oncogene, serine/threonine kinase): 1.0% of control activity at 0.10uM; 1.0% of control activity at 1.00uM
- SGK1 (serum/glucocorticoid regulated kinase 1): 12.0% of control activity at 1.00uM
- SRC (SRC proto-oncogene, non-receptor tyrosine kinase): 9.0% of control activity at 0.10uM; 5.0% of control activity at 1.00uM
- PRKAA2 (protein kinase AMP-activated catalytic subunit alpha 2): 2.0% of control activity at 0.10uM; 1.0% of control activity at 1.00uM
- TSSK1B (testis specific serine kinase 1B): 5.0% of control activity at 0.10uM; 1.0% of control activity at 1.00uM
- IRAK1 (interleukin 1 receptor associated kinase 1): 9.0% of control activity at 0.10uM; 3.0% of control activity at 1.00uM
- MYLK (myosin light chain kinase): 13.0% of control activity at 0.10uM; 6.0% of control activity at 1.00uM
- MELK (maternal embryonic leucine zipper kinase): 5.0% of control activity at 0.10uM; 6.0% of control activity at 1.00uM
- MAPK10 (mitogen-activated protein kinase 10): 13.0% of control activity at 1.00uM
- PIM1 (Pim-1 proto-oncogene, serine/threonine kinase): 4.0% of control activity at 0.10uM; 10.0% of control activity at 1.00uM
- MAP4K3 (mitogen-activated protein kinase kinase kinase kinase 3): 2.0% of control activity at 0.10uM; 1.0% of control activity at 1.00uM
- MARK3 (microtubule affinity regulating kinase 3): 13.0% of control activity at 1.00uM
- PLK1 (polo like kinase 1): 3.0% of control activity at 1.00uM
- BRSK1 (BR serine/threonine kinase 1): 14.0% of control activity at 0.10uM; 2.0% of control activity at 1.00uM
- CDK9 (cyclin dependent kinase 9): 11.0% of control activity at 0.10uM; 4.0% of control activity at 1.00uM
- CHEK1 (checkpoint kinase 1): 11.0% of control activity at 1.00uM
- TTK (TTK protein kinase): 6.0% of control activity at 0.10uM; 3.0% of control activity at 1.00uM
- RPS6KA5 (ribosomal protein S6 kinase A5): 5.0% of control activity at 1.00uM
- STK26 (serine/threonine kinase 26): 5.0% of control activity at 1.00uM
- MAP3K9 (mitogen-activated protein kinase kinase kinase 9): 3.0% of control activity at 0.10uM; 1.0% of control activity at 1.00uM
- CLK2 (CDC like kinase 2): 1.0% of control activity at 0.10uM; 0.0% of control activity at 1.00uM
- MAPKAPK2 (MAPK activated protein kinase 2): 14.0% of control activity at 1.00uM
- CAMKK2 (calcium/calmodulin dependent protein kinase kinase 2): 4.0% of control activity at 0.10uM; 2.0% of control activity at 1.00uM
- MAPK11 (mitogen-activated protein kinase 11): 6.0% of control activity at 1.00uM
- DYRK3 (dual specificity tyrosine phosphorylation regulated kinase 3): 1.0% of control activity at 0.10uM; 1.0% of control activity at 1.00uM
- MAP3K7 (mitogen-activated protein kinase kinase kinase 7): 0.0% of control activity at 0.10uM; 1.0% of control activity at 1.00uM
- TBK1 (TANK binding kinase 1): 11.0% of control activity at 0.10uM; 6.0% of control activity at 1.00uM
- AURKB (aurora kinase B): 14.0% of control activity at 1.00uM
- EPHA2 (EPH receptor A2): 4.0% of control activity at 0.10uM; 7.0% of control activity at 1.00uM
- IGF1R (insulin like growth factor 1 receptor): 8.0% of control activity at 0.10uM; 4.0% of control activity at 1.00uM
- TEK (TEK receptor tyrosine kinase): 3.0% of control activity at 1.00uM
- CSNK1D (casein kinase 1 delta): 7.0% of control activity at 0.10uM; 6.0% of control activity at 1.00uM
- ABL1 (ABL proto-oncogene 1, non-receptor tyrosine kinase): 2.0% of control activity at 0.10uM; 1.0% of control activity at 1.00uM
- PAK4 (p21 (RAC1) activated kinase 4): 9.0% of control activity at 1.00uM
- PDK1 (pyruvate dehydrogenase kinase 1): 14.0% of control activity at 0.10uM; 4.0% of control activity at 1.00uM
- PIM2 (Pim-2 proto-oncogene, serine/threonine kinase): 1.0% of control activity at 0.10uM; 0.0% of control activity at 1.00uM
- HIPK2 (homeodomain interacting protein kinase 2): 4.0% of control activity at 0.10uM; 2.0% of control activity at 1.00uM
- CSNK1G2 (casein kinase 1 gamma 2): 10.0% of control activity at 1.00uM
- PTK6 (protein tyrosine kinase 6): 8.0% of control activity at 1.00uM
- NUAK1 (NUAK family kinase 1): 2.0% of control activity at 0.10uM; 0.0% of control activity at 1.00uM
- MAPK12 (mitogen-activated protein kinase 12): 12.0% of control activity at 1.00uM
- RPS6KB1 (ribosomal protein S6 kinase B1): 6.0% of control activity at 0.10uM; 2.0% of control activity at 1.00uM
- DYRK2 (dual specificity tyrosine phosphorylation regulated kinase 2): 1.0% of control activity at 0.10uM; 1.0% of control activity at 1.00uM
- FLT1 (fms related receptor tyrosine kinase 1): 2.0% of control activity at 0.10uM; 1.0% of control activity at 1.00uM
- MKNK2 (MAPK interacting serine/threonine kinase 2): 13.0% of control activity at 1.00uM
- MARK4 (microtubule affinity regulating kinase 4): 14.0% of control activity at 1.00uM
- MAP2K1 (mitogen-activated protein kinase kinase 1): 8.0% of control activity at 0.10uM; 3.0% of control activity at 1.00uM
- EPHB2 (EPH receptor B2): 1.0% of control activity at 0.10uM; 1.0% of control activity at 1.00uM
- MAPK13 (mitogen-activated protein kinase 13): 4.0% of control activity at 1.00uM
- DDR2 (discoidin domain receptor tyrosine kinase 2): 1.0% of control activity at 0.10uM; 0.0% of control activity at 1.00uM
- IKBKE (inhibitor of nuclear factor kappa B kinase subunit epsilon): 2.0% of control activity at 1.00uM
- MAP3K5 (mitogen-activated protein kinase kinase kinase 5): 7.0% of control activity at 1.00uM
- SIK3 (SIK family kinase 3): 12.0% of control activity at 0.10uM; 4.0% of control activity at 1.00uM
- PRKACA (protein kinase cAMP-activated catalytic subunit alpha): 12.0% of control activity at 1.00uM
- MAPK8 (mitogen-activated protein kinase 8): 10.0% of control activity at 1.00uM
- EPHB1 (EPH receptor B1): 5.0% of control activity at 0.10uM; 11.0% of control activity at 1.00uM
- HIPK3 (homeodomain interacting protein kinase 3): 1.0% of control activity at 0.10uM; 0.0% of control activity at 1.00uM
- CSNK2A1 (casein kinase 2 alpha 1): 1.0% of control activity at 0.10uM; 1.0% of control activity at 1.00uM
- MAPK14 (mitogen-activated protein kinase 14): 10.0% of control activity at 1.00uM
- NTRK1 (neurotrophic receptor tyrosine kinase 1): 7.0% of control activity at 0.10uM; 1.0% of control activity at 1.00uM
- SYK (spleen associated tyrosine kinase): 7.0% of control activity at 1.00uM
- CAMK1 (calcium/calmodulin dependent protein kinase I): 15.0% of control activity at 1.00uM
- RPS6KA3 (ribosomal protein S6 kinase A3): 4.0% of control activity at 0.10uM; 1.0% of control activity at 1.00uM
- DAPK1 (death associated protein kinase 1): 1.0% of control activity at 0.10uM; 1.0% of control activity at 1.00uM
- EPHA4 (EPH receptor A4): 2.0% of control activity at 0.10uM; 1.0% of control activity at 1.00uM
- MAP4K5 (mitogen-activated protein kinase kinase kinase kinase 5): 2.0% of control activity at 0.10uM; 3.0% of control activity at 1.00uM
- STK16 (serine/threonine kinase 16): 5.0% of control activity at 1.00uM
- CDK2 (cyclin dependent kinase 2): 6.0% of control activity at 0.10uM; 2.0% of control activity at 1.00uM
- PRKCA (protein kinase C alpha): 10.0% of control activity at 0.10uM; 7.0% of control activity at 1.00uM
- EPHB4 (EPH receptor B4): 2.0% of control activity at 1.00uM
- HIPK1 (homeodomain interacting protein kinase 1): 2.0% of control activity at 0.10uM; 0.0% of control activity at 1.00uM
- YES1 (YES proto-oncogene 1, Src family tyrosine kinase): 8.0% of control activity at 0.10uM
- IRAK4 (interleukin 1 receptor associated kinase 4): 6.0% of control activity at 0.10uM; 7.0% of control activity at 1.00uM
- MAP3K11 (mitogen-activated protein kinase kinase kinase 11): 2.0% of control activity at 0.10uM; 2.0% of control activity at 1.00uM
- BRSK2 (BR serine/threonine kinase 2): 10.0% of control activity at 0.10uM; 2.0% of control activity at 1.00uM
- MAP2K2 (mitogen-activated protein kinase kinase 2): 15.0% of control activity at 0.10uM; 10.0% of control activity at 1.00uM
- INSRR (insulin receptor related receptor): 6.0% of control activity at 1.00uM
- CHEK2 (checkpoint kinase 2): 1.0% of control activity at 0.10uM; 1.0% of control activity at 1.00uM
- RPS6KA1 (ribosomal protein S6 kinase A1): 2.0% of control activity at 0.10uM; 3.0% of control activity at 1.00uM
- ULK2 (unc-51 like autophagy activating kinase 2): 14.0% of control activity at 0.10uM; 4.0% of control activity at 1.00uM
- SIK2 (salt inducible kinase 2): 6.0% of control activity at 0.10uM; 2.0% of control activity at 1.00uM
- MAP4K2 (mitogen-activated protein kinase kinase kinase kinase 2): 1.0% of control activity at 0.10uM; 0.0% of control activity at 1.00uM
- INSR (insulin receptor): 8.0% of control activity at 0.10uM; 2.0% of control activity at 1.00uM
- GSK3B (glycogen synthase kinase 3 beta): 2.0% of control activity at 0.10uM; 0.0% of control activity at 1.00uM
- EPHB3 (EPH receptor B3): 9.0% of control activity at 0.10uM
- RIPK2 (receptor interacting serine/threonine kinase 2): 3.0% of control activity at 0.10uM; 4.0% of control activity at 1.00uM
- EIF2AK3 (eukaryotic translation initiation factor 2 alpha kinase 3): 7.0% of control activity at 1.00uM
- LCK (LCK proto-oncogene, Src family tyrosine kinase): 1.0% of control activity at 0.10uM; 0.0% of control activity at 1.00uM
- MAPK7 (mitogen-activated protein kinase 7): 4.0% of control activity at 1.00uM
- PKN2 (protein kinase N2): 3.0% of control activity at 0.10uM; 2.0% of control activity at 1.00uM
- AURKA (aurora kinase A): 10.0% of control activity at 1.00uM
- STK33 (serine/threonine kinase 33): 12.0% of control activity at 0.10uM; 10.0% of control activity at 1.00uM
- PRKD1 (protein kinase D1): 6.0% of control activity at 1.00uM
